Organism: Homo sapiens
Source: ChEA3 tissue library, heart
Content: genes co-expressed with the factor in samples of this tissue

Co-expressed genes (299):
XPO7 MTNAP1 ZKSCAN8 POGK SEPTIN8 PIP4K2B FOXJ3 ZBTB26 NKAPD1 RBFOX2 ZNF740 ZRANB2 GUF1 IARS2 FAM199X OSBPL9 ZFR THAP12 ANKMY2 DDX42 SUPT7L UBE2E1 SEC24B ERMP1 MSL1
ZNF266 CPSF7 POLR2B PHF10 WDR48 MBTD1 U2SURP CCNT2 DCAF5 ZNF33A ARGLU1 RAVER2 ZNF146 ABI2 LUC7L3 WASL LRPPRC MAP3K7 PNISR TOMM20 IPO7 METAP1 WAC RBAK SETDB1
RAP2C PPP4R3A PPP1CC DDHD2 ZNF770 IREB2 CPSF6 ARHGAP42 OGT MOB1B RCBTB1 SLC25A36 AGO4 ANP32E ABITRAM CGGBP1 ZSCAN9 GDF11 RMP64 TFDP2 LANCL1 HTATSF1 ZNF318 EPC2 AP5M1
NARS1 FAN1 CDH2 SF3B1 TADA1 RIMOC1 CDC23 KIAA1143 NACA TARBP1 TDP2 GALC PPWD1 PRP4K BCL9 COX15 SPIN1 TMEM167A HSDL1 KCTD3 MAP2K4 HNRNPDL CASD1 IPO8 CLPX
HDHD2 POLG2 ACIN1 TUB INTS3 GOLGA6L9 ERI2 KMT5B ADIPOR2 PHF21A VPS36 YTHDC1 UBA3 EIF3A RIMKLB RRAGB LIG4 OXSR1 RPRD1A RAD17 BTAF1 OGA CAP2 CNOT6 PRMT3
ASNSD1 FXR1 SIKE1 DCLRE1A DLG3 ZMYND11 ZNF211 CUL2 ZNF84 DZIP3 SACM1L SAXO6 BTRC PAN2 RBM26 CTNNA1 ZNF12 ZMYM3 EIF3L THOC1 USP7 ETV3 SUPT20H OFD1 THRAP3
SUCO TIA1 PJA2 UBE2K SUDS3 KHDRBS1 FBXW11 TSLIG3B TMEM185A HIP1 SLC18B1 FMR1 NCBP3 RNF38 TIAL1 NUDT21 RABEP1 MED1 TSPYL4 PHF6 DCAF7 ATAD1 UBR7 AMER1 TOMM70
SUGP2 LARS1 SH3GLB1 FIGN SRSF6 PMS1 NR2C1 RPAP3 ZFP62 PRPF39 RFXAP NFRKB PURB CMTM4 DCTN4 ERCC3 RAD21 DYNLT2 MIS12 RPRD2 ZNF33B HS2ST1 ZBTB33 SIPA1L2 CHAMP1
RYK MSI2 ZNF449 FUBP1 RIC8B HDGF AP2B1 ARMC1 TTI1 LSM14A HIF1AN ACVR1B DHX40 SMC3 PBX2 PPP3R1 CEP57 MAPK8 GNPAT SEPTIN10 IGSF3 N4BP1 RALGPS2 CTR9 CTCF
CBLL1 CAB39L TTC17 DDX17 BRD8 DROSHA ELMOD2 TNKS2 HNRNPK COPS2 MATR3 WDR19 ZNF155 LRCH1 DIXDC1 KCNC3 TSEN15 ZFYVE9 PSME3IP1 ULK2 TTC12 PAIP1 TENT2 TTC14 UBTD2
GGA2 EIF4G2 ANKRD46 EIF2A ORC2 FAM8A1 OSBP KBTBD2 TMEM245 UBE2H PLEKHH1 MRPL45 ZNF606 C5orf22 LRRC40 CDV3 PTPN21 ABRAXAS2 GTF3C3 MSANTD4 TFAM RCOR1 GPATCH8 CBR4 CELF1
RBBP4 ATXN7L3B VEZF1 EIF5 ATL2 POLR3F EPM2AIP1 RAB5B HSPA9 TCERG1 DDX50 ZSCAN12 ZDHHC23 CHST10 CAPN7 PREP VIPAS39 SCMH1 TCF12 CMTR1 FBXW2 SLC30A9 SLC25A40 ZSCAN26

Transcription factor: ZNF664 (zinc finger protein 664)
